Organism: Homo sapiens
Source: Harmonizome dataset DISEASES Experimental Gene-Disease Association Evidence Scores
Set type: disease
Association: gene-disease associations by integrating evidence from experimental studies
Measurement: genetic association by data aggregation from genome-wide association and other genetic association studies

Genes (87):
SCN10A, SLC35F1, TBX5, NFIA, HCN4, RNF207, ATP1B1, KCNH2, ZFHX3, SCN5A, KCNN3, PRRX1, SLC8A1, LINC00477, SYNE2, CREBRF, CAV1, LIG3, MEIS1, ITGA9, AOPEP, MYH6, OLFML2B, CDKN1A, C1orf226,
ARHGAP24, SYNPO2L, SULF2, KCNE1, WNT11, SUCLA2, ADGRD1, MTHFR, DKK1, DPT, CXCR4, TEKT3, WNT8A, TCL6, TMEM44, ARHGAP10, FAS, PTPRG, CNOT1, ADAMTS6, PDE3A, FRMD4A, GALR1, SLC4A4, HLA-DPB2,
PARP15, KCNQ1, AKT3, RASGRF1, ELMO1, GPD2, TRPM7, CEP85L, IL5RA, SPMIP10, CLDN15, COL8A1, TTN, OSBPL6, STK32B, ARHGAP25, XYLB, PDZRN3, DDX59, SFRP2, CLDN14, ENTREP2, BMPR1B, UBE2E3, IRF2BP2,
FOXP1, AGA, NUDT12, DCLK1, PARM1, FGF14, PRKCE, RASL11A, ATP5MC3, MBP, RNF19A, RPS17P5

Gene list: heart conduction disease
A cardiovascular system disease that involves the heart's electrical conduction system. (Human Disease Ontology, DOID_10273)
